Organism: Homo sapiens
Source: ChEA3 tissue library, brain
Content: genes co-expressed with the factor in samples of this tissue

Co-expressed genes (300):
LA16C-306E5.2, SOFU1, RP11-616K6.1, AC002542.2, RP1-241P17.7, AC080002.1, MTND5P5, GPR183, RP11-667M19.9, HNF4GP1, OR4A44P, HIGD1AP12, GBA1, ARGFXP2, RP11-552J9.1, SRGAP2C, RP11-648L3.1, ZNF875, TCF12, C6orf62, CTD-3131K8.1, SOX4, CHCHD4P5, SCGN, RFTN2,
SRGAP2B, CDK6, TRIM75, ASS1P5, PFN2, MRPS10P2, ANKRD10, SLC17A4, MTND4P21, RP11-317N8.4, SLC35F1, ZNF343, DCLRE1C, GCNT1P2, SNRPGP10, VN1R46P, RAC1P9, BEST3, ITGB8, PROKR1, CACNB2, HAT1, LRRIQ4, RPL21P44, MAP3K1,
DBI, CHP1, RDH16, FABP7, RP11-300D11.3, SBNO1, IGDCC4, SSBP2, C3orf70, RP11-644F5.10, SDCBP, MEMO1P4, NFIB, AC007283.4, CA12, TECRL, ALDH9A1, CAPZA2, GAD1, KDM4A, HNRNPH2, STT3A, SGPL1, XX-CR54.1, ENTHD1,
ANGPTL1, RP11-465I4.3, TUBA1A, GRIA4, PTGFRN, RP11-544H14.1, ARHGAP8, TCF4, DPYSL2, UBA6, PIK3R3, RP11-508N22.6, RP4-635E18.9, CORO1C, RP11-318C24.1, RP11-403F21.4, CTD-2230M5.3, GLG1, RP3-472M2.2, NFIA, ZNF146, BTN3A1, AC087650.1, LRIT3, ACTG1P11,
ACTG1P2, RP11-346J10.2, REV3L, RP11-484D2.3, EPO, EOLA2, ZNF436, DDX5, PUM2, POGZ, PDIK1L, ATP5F1AP10, IGFL4, EEF1DP2, KLHL28, MTPAP, TFPI, MMADHC, PLG, KLHDC8A, ZNF451, MAP3K13, RP11-580P21.1, SEPTIN11, TMEM41B,
MARCKS, ELOVL6, COPS8, BCHE, DCX, RP11-564C24.1, FRMD5, PON2, LBX1, BRD8, CRB1, TOX3, ZNF852, SUCLG2P4, NNT, ZNF254, CSNK1A1, ANKRD50, MPPED2, ASCC1, RIMKLB, ZNF7, SUB1, ZNF229, PGM3,
CDCA7, MORF4L1, PTEN, USP3, SMAD9, MTCO3P24, UBR2, MIR9-1HG, AP3M1, ZSCAN9, RFX3, RARRES1, HEATR6, WSB1, RP11-234B24.6, CTTN, ROBO2, ADAM3A, FNIP1, RBPJ, PTPRZ1, SSR1, SNX6P1, NUP107, RP11-113D6.10,
HMGB1P41, CPNE1, RP11-777B9.4, MAMDC2, PCMTD2, GLUD1P9, ABHD3, ECI2, SALL3, TTI2, GPBP1, RRM1, ZNF812P, LDHAL6CP, RP1-76C18.1, POTEC, PFKFB1, AC007237.2, CASP8AP2, AC079448.1, TMSB4Y, ARL6IP1, ZNF253, TIA1, PATE4,
CYP4A22, LRRC40, ERGIC3, NONO, TMEM33, LRIG2, RP11-21I4.3, KANSL1, BBS4, PPP1CB, CTD-2353N24.1, RARS2, RPL7AP6, EYA4, MTND5P21, OR2B4P, RGS13, MED1, SEMA3A, TBCK, CCNE2, CHD7, CREB1, PGBD2, SEPTIN7,
RND3, HAUS6, GTF3C3, STH, MAGI1, OMD, AAR2, FAM110B, RP3-525L6.2, COMMD2, BNIP2, DMTF1, PYROXD2, OR7A5, NBPF14, SNTG1, RP11-407N8.4, DLX2, LEMD1, SLC5A12, TLK1, AC007253.1, CAMK2D, GSTO2, VPS13B,
RO60, HADHB, SERINC5, BUB1B, RP11-203I2.2, CA14, RP11-572P18.1, TMEM209, USP32P3, LINC02898, PRIM1, CBX5, IQCF3, PRKD1, MELK, PARPBP, ZNF410, RNF217, TBCAP2, RP11-526A4.1, PIPOX, SFR1P2, PPT1, SMARCE1P6, TMEM106C,
NUP210L, RARS1, SEMA6A, DHPS, HERC4, PFN1P3, VN1R85P, AC093716.1, ODR4, TMF1, MYNN, PAPSS1, ADH5, AC006116.13, COLGALT1, EIF4E, RP11-420B22.2, HSPBAP1, C2orf66, CENPI, CALU, ETV5, SLC25A53, NBPF10, ZNF286A

Transcription factor: ZSCAN32 (zinc finger and SCAN domain containing 32)
